galactosylxylosylprotein 3-beta-galactosyltransferase activity
Caenorhabditis elegans, Gene Ontology annotations

Catalysis of the reaction: 4-beta-D-galactosyl-O-beta-D-xylosylprotein + UDP-galactose = 3-beta-D-galactosyl-4-beta-D-galactosyl-O-beta-D-xylosylprotein + UDP.

Identifier: GO:0047220
Parent terms: is a UDP-galactosyltransferase activity; is a catalytic activity, acting on a glycoprotein
Aspect: molecular function
Evidence codes: IBA biological aspect of ancestor; IDA direct assay; IEA electronic annotation

Genes annotated directly (1):
- sqv-2 (Beta-1,3-galactosyltransferase sqv-2): enables, IDA PMID:12584198; IEA; IBA
